Organism: Homo sapiens
Source: DisGeNET, all sources
Class: Neoplastic Process

Score below 0.1, mostly text-mined (10):
BCL2, IRF4, BCL6, EPHB2, IRF8, MAPK1, KMT2D, TNFRSF14, FOXP1, RTEL1

Disease: Pediatric follicular lymphoma
UMLS: C2698750
